Organism: Danio rerio
Source: FishEnrichr library Phenotype GeneRIF Predicted zscore
Set type: genes predicted for the term from their co-expression with genes already linked to it

Genes (99):
actl6a ajuba akap12b amotl2a apela arf1 arf5 asb11 atp2b1a aurka bmp2b bmp4 bms1 brd2a ccnd1 cdc25b cdc6 cdk2 cdt1 cnot8 ctcf ctnna1 cxcr4a cyp26a1 ddx27
ddx39ab dkc1 dtl dvl2 elavl1a ephb4b esco2 etv4 eve1 ezh2 fbl fgfr1a foxi1 fzd7a fzd7b gdf3 gpc4 gsc gspt1l hcfc1a hdac1 her1 her7 hes6 id1
kri1 lfng mapk14a metap2b mych ncaph nipblb nucleolin pcdh18b pnn pou5f3 prim1 rac1a racgap1 rarab rbmx ror2 ruvbl2 ryk sae1 sall4 selenoh sfrp1a slc43a1a smad5
smarca4a smo snai1a snu13b snw1 sox11a sox11b sox3 sp1 ssrp1a stm tbx16 tbxta tdgf1 tp53 ttk uhrf1 vangl2 vgll4l vox wls wnt11 yap1 ybx1

Set: regulation of BMP signaling pathway
